# gliogenesis

Organism: Xenopus tropicalis
Source: Gene Ontology annotations
Aspect: biological process
Evidence codes: IBA biological aspect of ancestor; IEA electronic annotation; ISS sequence or structural similarity

The process that results in the generation of glial cells. This includes the production of glial progenitors and their differentiation into mature glia.

Genes annotated directly (4):
- mettl14 (methyltransferase 14, N6-adenosine-methyltransferase non-catalytic subunit): acts upstream of or within, ISS
- gcm1 (glial cells missing transcription factor 1): involved in, IBA
- gcm2 (glial cells missing homolog 2): involved in, IBA
- crb1 (crumbs 1, cell polarity complex component): acts upstream of or within, IEA

Further genes annotated to more specific terms (14):
- ptprz1 (protein tyrosine phosphatase, receptor type Z1)
- plp1 (proteolipid protein 1)
- gpm6b (glycoprotein M6B)
- sox9 (SRY-box 9)
- cspg5 (chondroitin sulfate proteoglycan 5)
- sox10 (SRY-box 10)
- tenm4 (teneurin transmembrane protein 4)
- olig2 (oligodendrocyte lineage transcription factor 2)
- adgrg6 (adhesion G protein-coupled receptor G6)
- myrf (myelin regulatory factor)
- pou2f1 (POU class 2 homeobox 1)
- ahnak2 (AHNAK nucleoprotein 2)
- prx (periaxin)
- notch3 (notch 3)

Identifier: GO:0042063
Synonyms: glial cell generation
Parent terms: is a neurogenesis
Child terms with annotated genes: glial cell differentiation (15)
